regulation of TORC1 signaling
Homo sapiens, Harmonizome dataset GO Biological Process Annotations 2025

Link: http://amigo.geneontology.org/amigo/term/GO:1903432
Set type: biological process
Association: gene-biological process associations from curated gene annotations
Measurement: association by literature curation

Genes (98):
- SLC38A9 (solute carrier family 38 member 9)
- VHL (von Hippel-Lindau tumor suppressor)
- PRKCA (protein kinase C alpha)
- SAR1A (secretion associated Ras related GTPase 1A)
- SAMTOR (S-adenosylmethionine sensor upstream of mTORC1)
- RRAGA (Ras related GTP binding A)
- TSC1 (TSC complex subunit 1)
- NPRL3 (NPR3 like, GATOR1 complex subunit)
- UBE2W (ubiquitin conjugating enzyme E2 W)
- OTUD5 (OTU deubiquitinase 5)
- NPRL2 (NPR2 like, GATOR1 complex subunit)
- KICS2 (KICSTOR subunit 2)
- WDR59 (WD repeat domain 59)
- CASTOR1 (cytosolic arginine sensor for mTORC1 subunit 1)
- SEH1L (SEH1 like nucleoporin)
- AKT1 (AKT serine/threonine kinase 1)
- SRMS (src-related kinase lacking C-terminal regulatory tyrosine and N-terminal myristylation sites)
- DYRK3 (dual specificity tyrosine phosphorylation regulated kinase 3)
- RHEB (Ras homolog, mTORC1 binding)
- NLK (nemo like kinase)
- USP4 (ubiquitin specific peptidase 4)
- MAT2A (methionine adenosyltransferase 2A)
- ATXN3L (ataxin 3 like)
- WAC (WW domain containing adaptor with coiled-coil)
- CTNS (cystinosin, lysosomal cystine transporter)
- LAMTOR1 (late endosomal/lysosomal adaptor, MAPK and MTOR activator 1)
- RRAGC (Ras related GTP binding C)
- SYK (spleen associated tyrosine kinase)
- RNF152 (ring finger protein 152)
- CUL3 (cullin 3)
- KPTN (kaptin, actin binding protein)
- SESN2 (sestrin 2)
- RRAGB (Ras related GTP binding B)
- USP7 (ubiquitin specific peptidase 7)
- OTUD7B (OTU deubiquitinase 7B)
- RRAGD (Ras related GTP binding D)
- TBK1 (TANK binding kinase 1)
- LAMTOR4 (late endosomal/lysosomal adaptor, MAPK and MTOR activator 4)
- SMCR8 (SMCR8-C9orf72 complex subunit)
- UBE2N (ubiquitin conjugating enzyme E2 N)
- C9orf72 (C9orf72-SMCR8 complex subunit)
- RNF167 (ring finger protein 167)
- SESN3 (sestrin 3)
- PRMT1 (protein arginine methyltransferase 1)
- ITFG2 (integrin alpha FG-GAP repeat containing 2)
- OTUB1 (OTU deubiquitinase, ubiquitin aldehyde binding 1)
- SESN1 (sestrin 1)
- SAR1B (secretion associated Ras related GTPase 1B)
- SEC13 (SEC13 homolog, nuclear pore and COPII component)
- PELI1 (pellino E3 ubiquitin protein ligase 1)
- LARS1 (leucyl-tRNA synthetase 1)
- PIP4P1 (phosphatidylinositol-4,5-bisphosphate 4-phosphatase 1)
- UBE3A (ubiquitin protein ligase E3A)
- GPR155 (G protein-coupled receptor 155)
- ATM (ATM serine/threonine kinase)
- PRKAA1 (protein kinase AMP-activated catalytic subunit alpha 1)
- YWHAG (tyrosine 3-monooxygenase/tryptophan 5-monooxygenase activation protein gamma)
- MAPK3 (mitogen-activated protein kinase 3)
- STK11 (serine/threonine kinase 11)
- DEPDC5 (DEP domain containing 5, GATOR1 subcomplex subunit)
- ATXN3 (ataxin 3)
- CLEC16A (C-type lectin domain containing 16A)
- EP300 (EP300 lysine acetyltransferase)
- LONP1 (lon peptidase 1, mitochondrial)
- WDR24 (WD repeat domain 24)
- FNIP1 (folliculin interacting protein 1)
- STAMBPL1 (STAM binding protein like 1)
- PRKAA2 (protein kinase AMP-activated catalytic subunit alpha 2)
- LAMTOR5 (late endosomal/lysosomal adaptor, MAPK and MTOR activator 5)
- AKT1S1 (AKT1 substrate 1)
- DGKQ (diacylglycerol kinase theta)
- TBC1D7 (TBC1 domain family member 7)
- KLHL22 (kelch like family member 22)
- CSNK1A1 (casein kinase 1 alpha 1)
- CASTOR2 (cytosolic arginine sensor for mTORC1 subunit 2)
- LAMTOR3 (late endosomal/lysosomal adaptor, MAPK and MTOR activator 3)
- GPR137 (G protein-coupled receptor 137)
- RBX1 (ring-box 1)
- FLCN (folliculin)
- FNIP2 (folliculin interacting protein 2)
- GPR137C (G protein-coupled receptor 137C)
- NPC1 (NPC intracellular cholesterol transporter 1)
- DEPTOR (DEP domain containing MTOR interacting protein)
- SZT2 (SZT2 subunit of KICSTOR complex)
- RPS6KB1 (ribosomal protein S6 kinase B1)
- LAMTOR2 (late endosomal/lysosomal adaptor, MAPK and MTOR activator 2)
- SPAAR (small regulatory polypeptide of amino acid response)
- SRC (SRC proto-oncogene, non-receptor tyrosine kinase)
- TSC2 (TSC complex subunit 2)
- UBE2D1 (ubiquitin conjugating enzyme E2 D1)
- OGT (O-linked N-acetylglucosamine (GlcNAc) transferase)
- MIOS (meiosis regulator for oocyte development)
- SIK3 (SIK family kinase 3)
- USP32 (ubiquitin specific peptidase 32)
- GPR137B (G protein-coupled receptor 137B)
- PIH1D1 (PIH1 domain containing 1)
- YWHAZ (tyrosine 3-monooxygenase/tryptophan 5-monooxygenase activation protein zeta)
- PRKACB (protein kinase cAMP-activated catalytic subunit beta)
